heptachlor
Homo sapiens, DSigDB

Evidence: ChEMBL activity

Targets (2):
- ATM (ATM serine/threonine kinase): Potency 39810.7 nM
- CYP3A4 (cytochrome P450 family 3 subfamily A member 4): Potency 10000.0 nM
